microRNA set: Cbx7
Species: Mus musculus
Database: miEAA, NPInter mature

microRNAs (9):
- mmu-miR-883b-3p
- mmu-miR-99b-3p
- mmu-miR-181a-5p
- mmu-miR-181c-5p
- mmu-miR-181b-5p
- mmu-miR-883a-3p
- mmu-miR-181d-5p
- mmu-miR-431-3p
- mmu-miR-150-3p
